Gene set: TG(20:3(5Z,8Z,11Z)/22:5(7Z,10Z,13Z,16Z,19Z)/20:3n6)
Species: Homo sapiens
Database: Harmonizome dataset HMDB Metabolites of Enzymes
Link: http://www.hmdb.ca/metabolites/HMDB51361
Set type: metabolite
Association: protein-metabolite associations by manual literature curation
Measurement: association by literature curation

Genes (34):
APOC3 MTTP LIPA MOGAT3 CPT1A DGAT2 CPT1B PLB1 PNPLA3 APOB LIPG LPL MOGAT1 PNPLA4 LIPE CPT2 P4HB CD36 APOA5 DGAT1 SLC27A1 PNLIPRP2 LIPF APOA4 APOA1
MOGAT2 APOE LIPC CEL PNLIP CETP MGLL CES1 PNLIPRP1
